Phenotype: heart right ventricle hypoplasia
Species: Mus musculus
Database: Mouse Genome Informatics, Mammalian Phenotype annotations of single-gene genotypes
Description: decrease in the number of normal cells in normal arrangement in the heart right ventricle, typically resulting in decreased size
Identifier: MP:0010422
Synonyms: hypoplastic RV; right ventricular hypoplasia
Parent terms: is a ventricular hypoplasia; is a decreased heart right ventricle size

Genes whose perturbation gives this phenotype (20):
- Nek8 (NIMA (never in mitosis gene a)-related expressed kinase 8): Nek8<b2b1449Clo>/Nek8<b2b1449Clo>
- b2b1163Clo: b2b1163Clo/b2b1163Clo
- b2b1519Clo: b2b1519Clo/b2b1519Clo
- b2b1200Clo: b2b1200Clo/b2b1200Clo
- b2b913Clo: b2b913Clo/b2b913Clo
- Mmachc (methylmalonic aciduria cblC type, with homocystinuria): Mmachc<em1.1Poche>/Mmachc<em1.1Poche> PMID:32941884
- b2b1639Clo: b2b1639Clo/b2b1639Clo
- Cfc1 (cryptic, EGF-CFC family member 1): Cfc1<b2b2736.1Clo>/Cfc1<b2b2736.1Clo>
- Fgfr2 (fibroblast growth factor receptor 2): Fgfr2<tm3Dsn>/Fgfr2<tm3Dsn> PMID:16687131
- Pitx2 (paired-like homeodomain transcription factor 2): Pitx2<tm1Kki>/Pitx2<tm1Kki> PMID:10572050
- Sc5d (sterol-C5-desaturase): Sc5d<b2b3462Clo>/Sc5d<b2b3462Clo>
- Tmem67 (transmembrane protein 67): Tmem67<b2b1163.1Clo>/Tmem67<b2b1163.1Clo>
- b2b520Clo: b2b520Clo/b2b520Clo
- Sinhcaf (SIN3-HDAC complex associated factor): Sinhcaf<tm1.2Hmd>/Sinhcaf<tm1.2Hmd> PMID:30070635
- Slit2 (slit guidance ligand 2): Slit2<b2b1200.1Clo>/Slit2<b2b1200.1Clo>
- Dnah5 (dynein, axonemal, heavy chain 5): Dnah5<b2b2925Clo>/Dnah5<b2b2925Clo>
- Cntrl (centriolin): Cntrl<b2b1468.1Clo>/Cntrl<b2b1468.1Clo>; b2b1468Clo/b2b1468Clo
- b2b2736Clo: b2b2736Clo/b2b2736Clo
- Hand2 (heart and neural crest derivatives expressed 2): Hand2<tm1Dsr>/Hand2<tm1Dsr> PMID:21185281
- Mmp21 (matrix metallopeptidase 21): Mmp21<b2b2458Clo>/Mmp21<b2b2458Clo>
